LCMT2 (Homo sapiens): relations recorded in MSigDB transcription factor motif sets

LCMT2 has its expression controlled by E4F1; GABPA; GABPB2.